LBX2 (ladybird homeobox 2)
Homo sapiens, ChEA3 tissue library, breast

Content: genes co-expressed with the factor in samples of this tissue

Co-expressed genes (300):
PHLDB3, RP11-493E3.2, RP11-327P2.7, OR4F8P, AC105052.1, OR4A13P, POLR2J2, AL591704.9, TFAP2E, ARHGAP9, ACTN4P1, MLN, AKAP14, RP11-656A10.1, HCG19P, SSU72L3, AC009892.5, OR4B2P, SLC25A1P3, CTC-459F4.7, CDRT15P5, RP11-524L6.3, RP11-109N23.1, IGHVII-51-2, RP11-612J15.3,
CTB-83J4.3, RP11-101E5.2, ARAFP1, RPL7L1P7, INCA1, RTL3, LINC00265-3P, SMIM23, CEACAMP1, RP11-750I4.2, MTCL1P1, EIF4E2P1, RP11-107P7.2, SLC2AXP1, RP11-529O20.2, DUSP12P1, CCNL2P1, AC008984.5, RFPL4AP5, POLD2P1, AC007253.1, RP13-225O21.5, NUTF2P2, RP11-104D21.1, RP11-467P22.5,
ELOCP23, AC097359.2, CRYGA, TRBV5-8, AC024082.3, IL17A, CTD-2230M5.3, BRD7P5, RP11-346J10.2, UBL5P3, INSYN2B, AC079325.5, CER1, CTB-47B8.5, TRBV12-2, EIF4BP1, OR4C15, VN1R34P, KRTAP13-5P, RP11-149P14.1, CTD-2526L21.2, RP11-60C6.5, RP11-448N11.1, RP11-419N10.5, FAM86GP,
RP3-388M5.8, CENPVL3, NUTF2P6, TPMTP4, RPSAP6, RP11-61D1.3, CST8, EEF1GP6, RP11-109N23.6, GOLGA8UP, ANKRD34B, PSMA8, NOS2P2, DEFB135, RP11-82K18.2, SPATA31A6, FERD3L, RP11-1259L22.2, UNC93A, UTF1, RP11-455J15.1, HMGN2P41, GOLGA8G, KRT16P1, OR2A15P,
OR1AA1P, RP11-713P14.1, CPXCR1, RP11-7G12.2, SSU72L4, SLAMF6P1, DEFA11P, FAM86LP, OR1L4, RP11-185N2.1, CTB-52I2.3, RP11-983C2.1, GOLGA8F, FOXS1, ZNF771, RPL7P61, XXBAC-BPGBPG34I8.1, OR52E3P, OR2J4P, RPS10P21, PRSS44P, ACP7, RBMX2P1, AC083760.1, RP11-169D4.3,
SLC25A1P1, TTC24, RP11-706C16.13, ISL1, XIRP1, CTC-457E21.4, NAT8, AC004953.1, SPATA31A7, OR10G9, CTC-457E21.5, RP11-98L5.4, RPL7P52, VN1R8P, RP11-241N4.2, GUSBP8, OR5AO1P, KRT18P60, RP11-701B6.1, IGHV8-51-1, OPRL1, PPP1R2C, RP11-25J3.2, RP11-524L6.2, RP11-40H20.5,
RPL7P40, OR4C16, GRM5, RBMXP2, IFNL3P1, MRPS21P7, CH17-60O17.1, GS1-466O4.5, RETREG2, MRPL51P2, RP11-795H16.2, CTD-2021A8.3, LCORL, SENP3, BIN2P2, CTD-3116E22.6, TRBV10-1, ATP5PBP2, ELK1, RPL21P8, HEXIM1, RP5-890O15.3, DACH2, ARL2BPP4, RP11-123M21.2,
RP11-451H23.2, KRT8P1, IFNA17, BCO1, AC005477.1, KLF8P1, MTND1P22, RP11-588H23.5, CTD-2026D20.3, RP11-144A16.3, RP11-229P13.27, KNDC1, HNRNPA3P13, RP11-476B13.2, RP11-45P15.2, IGHV3OR16-13, FAM187B, CTRC, HNRNPA1P45, RP5-849H19.2, HMGB1P48, KRT16P3, RP11-479F13.1, NTF6G, ALAS1,
SPDYE7P, ARRB2, RP11-272L13.2, RP11-515E23.1, DEFB108C, NPM1P28, ADAM20, RP11-136I13.2, RP4-597N16.1, RPS15AP34, HCFC2P1, RP3-432I18.1, RP11-684B2.5, IGHV3-52, LY6G5C, FOXN1, AC093698.1, RP11-483E23.4, RP11-134L4.2, TRBV7-8, ZNF733P, CXXC1P1, CTD-2331H12.5, SAP18P1, HCG27,
DCDC2C, RP11-429H5.1, LPA, RPLP0P11, PAICSP5, RP11-355K23B.1, VN1R9P, TLCD5, CACNA1S, PRSS45P, RP11-346J10.3, HIGD1AP4, RP11-132J14.3, ATP5MGP4, IGHV3-50, KCNG1, SLC30A3, RP11-380N8.6, EMX1, RP1-232L24.2, TIMP4, TCL1B, JUND, RP11-1152B5.1, CPT1C,
OR11K1P, CTD-2313N18.8, RP11-74D3.2, AC092835.2, SRRM5, RP11-101E19.7, CTD-2325K12.1, SLC25A5P6, PRAMEF27, RP11-107P7.6, ACTR3BP5, RP11-744K17.3, TMPRSS11BNL, CYP2AB1P, RP11-864J10.2, PRSS57, TRIM75, VWA2, APLNR, LL0XNC01-39B3.1, ZNF785, UNC93B4, TRAV9-2, DUSP15, CALHM5,
RPL21P126, PRSS42P, RP11-341A11.3, OR2A12, OR4A21P, RP11-139F4.2, ISX, CTC-235G5.2, RP11-613E4.5, RP11-736G13.2, CGB3, PNPT1P1, RP11-267D19.2, TUBB4BP7, KIF26B, GMIP, RP11-296L22.7, C2orf69P4, CROCCP4, RP11-560O20.1, AC090286.2, POP4, RP11-133K1.1, RPS3AP49, DUX4L45
